pilomotor reflex
Mus musculus, Gene Ontology annotations

The reflex process in which the arrectores pilorum (hair follicle) muscles contract and cause the hair to stand erect.

Identifier: GO:0097195
Synonyms: goosebump reflex; horripilation; piloerection
Parent terms: is a reflex
Aspect: biological process
Evidence codes: IDA direct assay; IMP mutant phenotype

Genes annotated directly (3):
- Adra1a (adrenergic receptor, alpha 1a): involved in, IDA PMID:21335239
- Hpn (hepsin): involved in, IMP (occurs in tectorial membrane of cochlea) PMID:17620368
- Npnt (nephronectin): involved in, IMP PMID:21335239
